Organism: Rattus norvegicus
Source: Gene Ontology annotations
Aspect: biological process
Evidence codes: ISO sequence orthology

Genes annotated directly (1):
- Htr4 (5-hydroxytryptamine receptor 4): involved in, ISO

GO term: large intestinal transit
Migration of ingested material along the length of the large intestine.
Identifier: GO:0120056
Synonyms: colon transit; colonic transit; large bowel transit; large intestine transit
Parent terms: is a intestinal motility
